Waardenburg syndrome
Xenopus laevis, Alliance of Genome Resources disease annotations

A syndrome characterized by varying degrees of deafness, minor defects in structures arising from the neural crest and pigmentation anomalies of the hair, the skin and/or the iris of both eyes.

Identifier: DOID:9258
Synonyms: Klein's syndrome; Klein Syndrome; van der Hoeve Halbertsona Waardenburg syndrome; Waardenburg's syndrome; White Forelock (Poliosis) Syndrome with Multiple Congenital Malformations
Parent terms: is a autosomal dominant disease; is a syndrome; is a Multiple Abnormalities
Child terms with annotated genes: ABCD syndrome (2); microphthalmia with limb anomalies (2); PCWH syndrome (2); Waardenburg syndrome type 1 (2); Waardenburg syndrome type 3 (2); Waardenburg Syndrome Type 2 (4); Waardenburg Syndrome Type 4 (6)
Evidence codes: IEA electronic annotation

Associated genes (10):
- mitf.L (melanocyte inducing transcription factor L homeolog): implicated via orthology, IEA based on MITF (Hsa)
- kitlg.L (KIT ligand L homeolog): implicated via orthology, IEA based on KITLG (Hsa)
- ednrb.L (endothelin receptor type B L homeolog): implicated via orthology, IEA based on EDNRB (Hsa)
- edn3.L (endothelin-3 L homeolog): implicated via orthology, IEA based on EDN3 (Hsa)
- ednrb.S (endothelin receptor type B S homeolog): implicated via orthology, IEA based on EDNRB (Hsa)
- edn3.S (endothelin-3 S homeolog): implicated via orthology, IEA based on EDN3 (Hsa)
- pax3.S (paired box 3 S homeolog): implicated via orthology, IEA based on PAX3 (Hsa)
- pax3.L (paired box 3 L homeolog): implicated via orthology, IEA based on PAX3 (Hsa)
- mitf.S (melanocyte inducing transcription factor S homeolog): implicated via orthology, IEA based on MITF (Hsa)
- kitlg.S (KIT ligand S homeolog): implicated via orthology, IEA based on KITLG (Hsa)

Further genes annotated to more specific terms (4):
sox10.S, sox10.L, smoc1.L, smoc1.S
